Organism: Homo sapiens
Source: Harmonizome dataset GeneRIF Biological Term Annotations
Set type: biological term
Association: gene-biological term associations from literature-supported statements describing functions of genes
Measurement: association by literature curation

Genes (9):
- APP (amyloid beta precursor protein)
- NOTCH1 (notch receptor 1)
- SYP (synaptophysin)
- PKD1 (polycystin 1, transient receptor potential channel interacting)
- ACE2 (angiotensin converting enzyme 2)
- RAD51 (RAD51 recombinase)
- DNAL4 (dynein axonemal light chain 4)
- DCC (DCC netrin 1 receptor)
- FLT1 (fms related receptor tyrosine kinase 1)

Set: mirror
